Relations of Homo sapiens CADM4 in curated interaction databases, through Pathway Commons

CADM4 interacts with ACTA1 (BioGRID) [PMID 33961781]; ARF6 (BioGRID) [PMID 35844135]; ARL14 (BioGRID) [PMID 35844135]; ARL4C (BioGRID) [PMID 35844135]; ARL5A (BioGRID) [PMID 35844135]; ASIC4 (BioGRID) [PMID 33961781]; BMPR1A (BioGRID) [PMID 33961781]; BRICD5 (BioGRID) [PMID 33961781]; CD69 (IntAct/BioGRID) [PMID 28514442, 33961781]; CD81 (IntAct) [PMID 32900848]; CEACAM21 (BioGRID) [PMID 33961781]; CERS2 (BioGRID) [PMID 33961781]; CFTR (IntAct) [PMID 36012204]; CLEC2B (BioGRID) [PMID 33961781]; CLEC4A (BioGRID) [PMID 33961781]; CNKSR1 (HPRD) [PMID 16825666]; CSNK1E (IntAct/BioGRID) [PMID 21900206]; CYP2S1 (IntAct/BioGRID) [PMID 28514442, 33961781]; DENND6A (BioGRID) [PMID 33961781]; DIP2A (BioGRID) [PMID 33961781]; DPP9 (BioGRID) [PMID 33961781]; DYNC1I1 (IntAct/BioGRID) [PMID 21900206]; EPHB6 (BioGRID) [PMID 33961781]; FBXO2 (BioGRID) [PMID 33961781]; GPAM (BioGRID) [PMID 33961781].
CADM4 interacts with HBG2 (BioGRID) [PMID 33961781]; HEPACAM2 (IntAct/BioGRID) [PMID 26186194, 28514442, 33961781]; HLA-DRB1 (BioGRID) [PMID 33961781]; HLA-G (BioGRID) [PMID 33961781]; KCNK3 (IntAct) [PMID 36012204]; LRRN4CL (BioGRID) [PMID 33961781]; MAPT (IntAct) [PMID 35063084]; MPP7 (BioGRID) [PMID 33961781]; MTRF1 (BioGRID) [PMID 33961781]; NCEH1 (BioGRID) [PMID 33961781]; NMT2 (BioGRID) [PMID 33961781]; NR2F6 (BioGRID) [PMID 33961781]; NRAS (BioGRID) [PMID 30639242]; PPP2R2B (BioGRID) [PMID 33961781]; PTCH1 (BioGRID) [PMID 33961781]; RNF4 (BioGRID) [PMID 29180619]; SCPEP1 (BioGRID) [PMID 33961781]; SFTPC (BioGRID) [PMID 33961781]; SHMT2 (BioGRID) [PMID 22658674]; SPPL2B (BioGRID) [PMID 33961781]; TNFSF8 (BioGRID) [PMID 33961781]; TRIM67 (BioGRID) [PMID 36215168]; TSPAN16 (BioGRID) [PMID 33961781].